Organism: Mus musculus
Source: Gene Ontology annotations
Aspect: biological process
Evidence codes: IBA biological aspect of ancestor; IDA direct assay; IEA electronic annotation; IGI genetic interaction; IMP mutant phenotype; ISO sequence orthology; ISS sequence or structural similarity

Genes annotated directly (11):
- Cdkn1b (cyclin dependent kinase inhibitor 1B): acts upstream of or within, IGI with Stmn1 PMID:15652749
- Slain1 (SLAIN motif family, member 1): involved in, IBA
- Apc (APC, WNT signaling pathway regulator): acts upstream of or within, IMP (positively regulates microtubule polymerization) PMID:16525027
- Mapt (microtubule-associated protein tau): involved in, ISS; ISO
- Togaram1 (TOG array regulator of axonemal microtubules 1): involved in, IDA PMID:26378256
- Map1b (microtubule-associated protein 1B): involved in, ISO; IEA
- Clip1 (CAP-GLY domain containing linker protein 1): involved in, ISS; IBA; ISO
- Slain2 (SLAIN motif family, member 2): involved in, ISS; IBA; IEA; ISO
- Cav3 (caveolin 3): involved in, ISO; IEA
- Ankrd53 (ankyrin repeat domain 53): involved in, ISS; IBA; ISO
- Psrc1 (proline/serine-rich coiled-coil 1): involved in, IDA PMID:17310996

Genes annotated directly: involved in, ISO (8):
Akap9, Cav1, Gda, Mapk8, Met, Nav3, Pak1, Rac1

Genes annotated directly: involved in, ISS; IEA; ISO (5):
- Dctn1 (dynactin 1)
- Fes (Fes proto-oncogene, tyrosine kinase)
- Numa1 (nuclear mitotic apparatus protein 1)
- Drg1 (developmentally regulated GTP binding protein 1)
- Arl2 (ADP-ribosylation factor-like 2)

Genes annotated directly: involved in, IEA; ISO (4):
- Cdk5rap2 (CDK5 regulatory subunit associated protein 2)
- Mapre1 (microtubule-associated protein, RP/EB family, member 1)
- Rps3 (ribosomal protein S3)
- Ska1 (spindle and kinetochore associated complex subunit 1)

Further genes annotated to more specific terms (6):
Ckap5, Git1, Hspa1a, Hspa1b, Mecp2, Pde4dip

GO term: positive regulation of microtubule polymerization
Any process that activates or increases the frequency, rate or extent of microtubule polymerization.
Identifier: GO:0031116
Synonyms: up regulation of microtubule polymerization; up-regulation of microtubule polymerization; upregulation of microtubule polymerization
Parent terms: is a positive regulation of microtubule polymerization or depolymerization; is a regulation of microtubule polymerization; is a positive regulation of protein polymerization; is a positive regulation of supramolecular fiber organization
Regulates: positively regulates microtubule polymerization
Child terms with annotated genes: positive regulation of microtubule nucleation (8)
